HNF1A (HNF1 homeobox A)
Homo sapiens, ChEA3 tissue library, skin

Content: genes co-expressed with the factor in samples of this tissue

Co-expressed genes (300):
UGT1A9, PLA2G12B, HNF4A, APOA1, AGT, LYZL6, FOXA3, VTN, PRODH2, PKD2L1, HABP2, SLC6A13, GSTA10P, SLC2A2, SERPINC1, IHH, GSTA2, FGL1, ABCB1, SERPINA1, IGFBP1, EPS8L3, AKR7A3, XPNPEP2, CYP2A6,
ERICH4, DIO1, LBP, APOC3, FGB, SLC17A3, GBA3, HGD, ALDOB, FGA, CREB3L3, UGT1A2P, URAD, IGSF23, TMIGD1, RIPPLY1, C11orf86, PPBPP2, AQP8, FATE1, HAO1, TM4SF4, OTOGL, CLLU1-AS1, NR0B2,
HP, SUSD2, MTTP, RP11-40A7.2, BTN1A1, SMLR1, CLDN2, APOM, ANO2, CLRN2, AGXT2, HPD, ABCC2, CEACAM18, CTD-2008P7.6, SOFU1, ITIH2, CNGA3, NTAN1P3, RBP4, SERPINA6, SPANXN3, NIP7P2, TRPV5, UGT1A1,
TMEM252, AQP7P2, ACE2, LL22NC03-24A12.9, TMEM207, A1CF, SCN3A, DIRC3, TM4SF18, AC093698.4, AOX1, CRIPTOP7, AKAP12, HKDC1, SLC3A1, OR5B19P, GLYATL1, NAT2, CYP2A7, IGF2R, ENTPD5, TMIGD3, SNTB1, AQP7P4, HMOX1,
SPX, ULBP3, OR7E14P, SLC2A14, C1GALT1P2, CLTRN, CALCA, NR1H4, ENTPD7, EFHD1, NHERF4, RP11-815D16.1, TMT1B, GAS2L1P1, AC009014.3, PCK1, LRRC31, ACSL5, TMEM82, TMEM174, SPMAP2, GLRA4, FER1L6, PLEKHB2, CP,
OXT, FABP1, ACAA1, UOX, APOA2, KCNJ16, TRIM49D2, TFPI2, AHCYL1, NNMT, APOB, CTB-161J7.2, ASB5, CRP, RTL9, MT1G, PPP2CB, CLRN3, AFM, SLC51B, WEE2, AC005077.14, DPP4, PRAMEF2, SLC1A1,
F2RL1, BPIFA2, A4GNT, ARSB, GOLGA8F, ANGPTL4, RP11-707E21.1, FEV, SLC13A2, PANX3, TGFBR2, COX6A1P2, UGT1A7, LYRM1, FAM220CP, C1orf115, LDHAP4, SLC38A3, GGTA2P, SLC23A1, ABHD14A-ACY1, RP11-407P15.2, ABLIM3, RP5-991C6.2, STIM1,
CFAP65, TEP1, DRGX, OIT3, GLP2R, STOM, SLC22A7, APOL5, GALR2, DNM1P17, MT1H, EFL1, STRADB, TEX11, MEIOB, JCAD, BRINP2, PLGLB2, PALM2AKAP2, SLC12A6, RPL23AP76, APOA4, RP11-103C3.2, RP4-663N10.2, NPC2,
TM4SF20, RP11-340M11.1, TINAG, PDZK1, GALC, C8G, RP11-326A19.5, ABHD2, PGC, GAS2L1P2, RP11-72K17.2, CTD-2045M21.1, GS1-304P7.2, SGMS2, C1DP5, ADAM9, ALCAM, PSME4, VN1R48P, LPIN2, C5, APBB2, RP11-56M3.1, NACC2, HIGD1A,
DIAPH1, CDC50A, SEMA4G, PLEKHA8, URAHP, LEPROT, SLC17A2, SERPINI1, GJA10, NPC1, FBXO47, C4B, FLNC, AKR1B10, SLC39A12, LRP10, GSR, TMBIM6, IL13RA1, SEMA7A, LPP, SULT6B1, NDUFA5P8, NCR3LG1, SLC17A5,
PRR13, GPC6, OSMR, CALR4P, ITGA5, SEC14L2, SLC46A1, TXNRD1, OR9A2, SRPX2, CEACAM21, G6PC1, TATDN2P3, TLR4, IL6ST, OPTN, LRRC37A12P, SLC35D2, HACD2, GHRH, SLC6A12, LY75-CD302, AC010970.2, PNP, SDC4,
C8A, RELN, NAT8, TMEM140, OGFRL1, KRT40, VIP, PHETA1, TLCD4, NDUFS5P4, GOLGA2P4, CERS2, MAP4, KLC4, CYP2AC1P, ABTB2, RP11-1221G12.2, SCOC, TAF13, SERINC1, AFF4, BCL2L1, ADPRHL1, RRBP1, PHF8
